Organism: Homo sapiens
Source: miEAA, MNDR precursor

microRNAs (544):
hsa-mir-1183, hsa-mir-31, hsa-mir-1249, hsa-mir-638, hsa-mir-29a, hsa-mir-299, hsa-mir-1256, hsa-mir-516a-1, hsa-mir-1231, hsa-mir-514a-1, hsa-mir-521-1, hsa-mir-425, hsa-mir-188, hsa-mir-548d-1, hsa-mir-34b, hsa-mir-302c, hsa-mir-323b, hsa-mir-376a-1, hsa-mir-1247, hsa-mir-320c-2, hsa-mir-744, hsa-mir-622, hsa-mir-214, hsa-mir-302d, hsa-mir-378d-2,
hsa-mir-148a, hsa-mir-495, hsa-let-7f-1, hsa-mir-372, hsa-mir-1305, hsa-mir-671, hsa-mir-520h, hsa-mir-599, hsa-mir-192, hsa-mir-326, hsa-mir-600, hsa-mir-527, hsa-mir-1469, hsa-mir-410, hsa-mir-514a-2, hsa-mir-518b, hsa-mir-542, hsa-mir-195, hsa-mir-1302-3, hsa-mir-525, hsa-mir-24-2, hsa-mir-1233-1, hsa-mir-1302-1, hsa-mir-215, hsa-mir-378a,
hsa-mir-451a, hsa-mir-378c, hsa-mir-302f, hsa-mir-339, hsa-mir-490, hsa-mir-3196, hsa-let-7d, hsa-mir-147b, hsa-mir-369, hsa-mir-515-1, hsa-mir-302b, hsa-mir-101-2, hsa-mir-1271, hsa-let-7e, hsa-mir-557, hsa-mir-196a-2, hsa-mir-125a, hsa-mir-526a-1, hsa-mir-27b, hsa-mir-17, hsa-mir-574, hsa-mir-199b, hsa-mir-513a-2, hsa-mir-526a-2, hsa-mir-153-1,
hsa-mir-19b-2, hsa-let-7a-1, hsa-mir-26a-2, hsa-mir-20b, hsa-mir-1273c, hsa-let-7a-2, hsa-mir-550a-2, hsa-mir-130b, hsa-mir-346, hsa-mir-608, hsa-mir-3179-3, hsa-mir-106a, hsa-mir-146a, hsa-mir-26b, hsa-mir-1302-2, hsa-mir-3151, hsa-mir-935, hsa-mir-126, hsa-mir-1180, hsa-mir-125b-2, hsa-mir-7-1, hsa-mir-518a-2, hsa-mir-216a, hsa-mir-488, hsa-mir-365b,
hsa-mir-221, hsa-mir-548a-2, hsa-mir-199a-1, hsa-mir-186, hsa-mir-483, hsa-mir-324, hsa-mir-675, hsa-mir-550a-3, hsa-mir-211, hsa-mir-145, hsa-mir-515-2, hsa-mir-598, hsa-mir-153-2, hsa-mir-378e, hsa-mir-575, hsa-mir-621, hsa-mir-513a-1, hsa-mir-511, hsa-mir-633, hsa-mir-34a, hsa-mir-628, hsa-mir-1245b, hsa-mir-592, hsa-mir-519a-2, hsa-let-7f-2,
hsa-mir-1266, hsa-mir-591, hsa-mir-646, hsa-mir-2355, hsa-mir-564, hsa-mir-92b, hsa-mir-19b-1, hsa-mir-329-2, hsa-mir-3148, hsa-mir-519d, hsa-mir-197, hsa-mir-629, hsa-mir-183, hsa-mir-185, hsa-mir-1301, hsa-mir-137, hsa-mir-33b, hsa-mir-3940, hsa-mir-24-1, hsa-mir-520f, hsa-mir-15a, hsa-mir-544b, hsa-mir-181a-1, hsa-mir-526b, hsa-mir-922,
hsa-mir-10a, hsa-mir-632, hsa-mir-320b-1, hsa-mir-21, hsa-mir-409, hsa-mir-199a-2, hsa-mir-1229, hsa-mir-873, hsa-mir-135a-1, hsa-mir-135b, hsa-mir-584, hsa-mir-602, hsa-mir-99b, hsa-mir-652, hsa-mir-143, hsa-mir-95, hsa-mir-345, hsa-mir-320e, hsa-mir-520a, hsa-mir-519b, hsa-mir-7-3, hsa-mir-193a, hsa-mir-147a, hsa-mir-134, hsa-mir-151a,
hsa-let-7b, hsa-mir-647, hsa-mir-15b, hsa-mir-448, hsa-mir-365a, hsa-mir-532, hsa-mir-3179-1, hsa-mir-3130-2, hsa-mir-1234, hsa-mir-29c, hsa-mir-1302-7, hsa-mir-1303, hsa-mir-518a-1, hsa-mir-135a-2, hsa-mir-641, hsa-mir-521-2, hsa-mir-2110, hsa-mir-769, hsa-mir-381, hsa-mir-637, hsa-mir-630, hsa-mir-509-1, hsa-mir-661, hsa-mir-516a-2, hsa-mir-524,
hsa-mir-516b-1, hsa-mir-625, hsa-mir-422a, hsa-mir-1827, hsa-let-7c, hsa-mir-96, hsa-mir-520g, hsa-mir-152, hsa-mir-1181, hsa-mir-4306, hsa-mir-34c, hsa-mir-191, hsa-mir-154, hsa-mir-300, hsa-mir-520e, hsa-mir-138-1, hsa-mir-106b, hsa-mir-550b-1, hsa-mir-367, hsa-mir-610, hsa-mir-146b, hsa-mir-382, hsa-mir-1179, hsa-mir-7-2, hsa-mir-9-1,
hsa-mir-148b, hsa-mir-320a, hsa-mir-614, hsa-mir-1297, hsa-mir-101-1, hsa-mir-522, hsa-mir-18b, hsa-mir-140, hsa-mir-518c, hsa-mir-124-3, hsa-mir-374b, hsa-mir-142, hsa-mir-23b, hsa-mir-181c, hsa-mir-384, hsa-mir-1233-2, hsa-mir-296, hsa-mir-513c, hsa-mir-520c, hsa-mir-504, hsa-mir-450a-1, hsa-mir-512-2, hsa-mir-1245a, hsa-mir-193b, hsa-mir-765,
hsa-mir-28, hsa-mir-19a, hsa-mir-499a, hsa-mir-29b-1, hsa-mir-182, hsa-mir-423, hsa-mir-138-2, hsa-mir-612, hsa-mir-370, hsa-mir-1-2, hsa-mir-328, hsa-mir-659, hsa-mir-509-2, hsa-mir-766, hsa-mir-196a-1, hsa-mir-133a-2, hsa-mir-450b, hsa-mir-3186, hsa-mir-503, hsa-mir-129-2, hsa-mir-30d, hsa-mir-648, hsa-mir-1260a, hsa-mir-302a, hsa-mir-561,
hsa-mir-30c-2, hsa-mir-125b-1, hsa-mir-151b, hsa-mir-605, hsa-mir-1909, hsa-mir-767, hsa-mir-330, hsa-mir-519c, hsa-mir-30c-1, hsa-mir-378f, hsa-mir-378h, hsa-mir-150, hsa-mir-552, hsa-mir-572, hsa-mir-517c, hsa-mir-512-1, hsa-mir-335, hsa-mir-181a-2, hsa-mir-218-1, hsa-mir-1302-8, hsa-mir-619, hsa-mir-501, hsa-mir-663a, hsa-mir-18a, hsa-mir-144,
hsa-mir-99a, hsa-mir-204, hsa-mir-449a, hsa-mir-212, hsa-mir-577, hsa-mir-603, hsa-mir-627, hsa-mir-205, hsa-mir-320b-2, hsa-mir-596, hsa-mir-340, hsa-mir-194-1, hsa-mir-595, hsa-mir-942, hsa-mir-30b, hsa-mir-320d-2, hsa-mir-615, hsa-mir-548c, hsa-mir-32, hsa-mir-502, hsa-mir-141, hsa-mir-100, hsa-mir-548a-3, hsa-mir-380, hsa-mir-181b-2,
hsa-mir-424, hsa-mir-181d, hsa-mir-30e, hsa-mir-20a, hsa-let-7a-3, hsa-mir-210, hsa-mir-548a-1, hsa-mir-523, hsa-mir-25, hsa-mir-1299, hsa-mir-874, hsa-mir-505, hsa-mir-624, hsa-mir-196b, hsa-mir-376c, hsa-mir-26a-1, hsa-mir-611, hsa-mir-660, hsa-mir-103a-1, hsa-mir-617, hsa-mir-128-2, hsa-mir-616, hsa-mir-451b, hsa-mir-1287, hsa-mir-1302-5,
hsa-mir-593, hsa-mir-200a, hsa-mir-518f, hsa-mir-320d-1, hsa-mir-941-4, hsa-mir-636, hsa-mir-30a, hsa-mir-373, hsa-mir-127, hsa-mir-27a, hsa-mir-520d, hsa-mir-1285-2, hsa-mir-376a-2, hsa-mir-758, hsa-let-7i, hsa-mir-92a-2, hsa-mir-571, hsa-mir-941-3, hsa-mir-187, hsa-mir-520b, hsa-mir-129-1, hsa-mir-1290, hsa-mir-301b, hsa-mir-122, hsa-mir-361,
hsa-mir-569, hsa-mir-302e, hsa-mir-297, hsa-mir-452, hsa-mir-601, hsa-mir-514a-3, hsa-mir-103b-2, hsa-mir-222, hsa-mir-657, hsa-mir-489, hsa-mir-551a, hsa-mir-363, hsa-mir-155, hsa-mir-2861, hsa-mir-516b-2, hsa-mir-509-3, hsa-mir-550a-1, hsa-mir-1285-1, hsa-mir-718, hsa-mir-506, hsa-mir-130a, hsa-mir-642b, hsa-mir-298, hsa-mir-224, hsa-mir-200b,
hsa-mir-455, hsa-mir-519a-1, hsa-mir-208a, hsa-mir-941-1, hsa-mir-331, hsa-mir-342, hsa-mir-10b, hsa-mir-635, hsa-mir-411, hsa-mir-662, hsa-mir-760, hsa-mir-9-2, hsa-mir-1202, hsa-mir-708, hsa-mir-190b, hsa-mir-583, hsa-mir-3179-2, hsa-mir-375, hsa-mir-1915, hsa-mir-378i, hsa-mir-325, hsa-mir-371a, hsa-mir-1286, hsa-mir-484, hsa-mir-98,
hsa-mir-194-2, hsa-mir-885, hsa-mir-429, hsa-mir-589, hsa-mir-487a, hsa-mir-337, hsa-mir-1302-4, hsa-mir-22, hsa-mir-494, hsa-mir-550b-2, hsa-mir-200c, hsa-mir-433, hsa-mir-539, hsa-mir-508, hsa-mir-518e, hsa-mir-500a, hsa-mir-421, hsa-mir-216b, hsa-mir-654, hsa-mir-1207, hsa-mir-658, hsa-mir-190a, hsa-mir-567, hsa-mir-485, hsa-mir-487b,
hsa-mir-208b, hsa-mir-374a, hsa-mir-149, hsa-mir-650, hsa-mir-320c-1, hsa-mir-362, hsa-mir-376b, hsa-mir-507, hsa-mir-301a, hsa-mir-582, hsa-mir-668, hsa-mir-517a, hsa-mir-16-2, hsa-mir-544a, hsa-mir-202, hsa-mir-1236, hsa-mir-498, hsa-mir-128-1, hsa-mir-570, hsa-mir-1302-6, hsa-mir-1293, hsa-mir-1227, hsa-mir-105-2, hsa-mir-497, hsa-mir-938,
hsa-mir-655, hsa-mir-139, hsa-mir-1228, hsa-mir-454, hsa-mir-92a-1, hsa-mir-223, hsa-mir-499b, hsa-mir-640, hsa-mir-933, hsa-mir-519e, hsa-mir-338, hsa-mir-377, hsa-mir-33a, hsa-mir-642a, hsa-mir-449c, hsa-mir-548b, hsa-mir-491, hsa-mir-545, hsa-mir-1323, hsa-mir-198, hsa-mir-378d-1, hsa-mir-513b, hsa-mir-548d-2, hsa-mir-500b, hsa-mir-136,
hsa-mir-510, hsa-mir-4257, hsa-mir-378b, hsa-mir-132, hsa-mir-181b-1, hsa-mir-23a, hsa-mir-379, hsa-mir-107, hsa-mir-493, hsa-mir-432, hsa-mir-944, hsa-mir-590, hsa-mir-1258, hsa-mir-133a-1, hsa-mir-711, hsa-mir-663b, hsa-mir-103a-2, hsa-mir-29b-2, hsa-mir-1275, hsa-mir-1-1, hsa-mir-124-1, hsa-mir-3130-1, hsa-mir-1296, hsa-mir-184, hsa-mir-1471,
hsa-mir-105-1, hsa-mir-93, hsa-mir-218-2, hsa-mir-450a-2, hsa-mir-383, hsa-mir-378g, hsa-mir-1246, hsa-mir-124-2, hsa-mir-431, hsa-mir-103b-1, hsa-mir-449b, hsa-mir-9-3, hsa-let-7g, hsa-mir-1322, hsa-mir-16-1, hsa-mir-329-1, hsa-mir-1224, hsa-mir-492, hsa-mir-217

microRNA set: Neuroblastoma
